# HP_ABNORMAL_FUNDUS_AUTOFLUORESCENCE_IMAGING

Organism: Homo sapiens
Source: MSigDB 2026.2.Hs, Human Phenotype Ontology

Abnormal fundus autofluorescence imaging. Fundus autofluorescence (FAF) is a non-invasive retinal imaging modality used in clinical practice to provide a density map of lipofuscin, the predominant ocular fluorophore, in the retinal pigment epithelium. Autofluorescent patterns result from the complex interaction of fluorophores such a lipofuscin, which release an autofluorescent signal, and elements such as melanin and rhodopsin, which absorb the excitation beam and attenuate autofluorescence. Other structures such as retinal vessels and the crystalline lens may also influence autofluorescence through blocking and interference. [PMID:27847630]

Members (38):
- AIRE (autoimmune regulator)
- ARL6 (ARF like GTPase 6)
- ARSG (arylsulfatase G)
- BBS1 (Bardet-Biedl syndrome 1)
- CCDC28B (coiled-coil domain containing 28B)
- CFAP418 (cilia and flagella associated protein 418)
- CFH (complement factor H)
- CFI (complement factor I)
- CHM (CHM Rab escort protein)
- CLN3 (CLN3 lysosomal/endosomal transmembrane protein, battenin)
- CWC27 (CWC27 spliceosome associated cyclophilin)
- EFEMP1 (EGF-like fibulin extracellular matrix protein 1)
- FDXR (ferredoxin reductase)
- FSD1L (fibronectin type III and SPRY domain containing 1 like)
- GUCA1A (guanylate cyclase activator 1A)
- GUCY2D (guanylate cyclase 2D, retinal)
- IDH3A (isocitrate dehydrogenase (NAD(+)) 3 catalytic subunit alpha)
- IDH3G (isocitrate dehydrogenase (NAD(+)) 3 non-catalytic subunit gamma)
- IFT172 (intraflagellar transport 172)
- KIAA1549 (KIAA1549)
- KIF3B (kinesin family member 3B)
- KIZ (kizuna centrosomal protein)
- KLHL7 (kelch like family member 7)
- MFSD8 (major facilitator superfamily domain containing 8)
- POMGNT1 (protein O-linked mannose N-acetylglucosaminyltransferase 1 (beta 1,2-))
- PROM1 (prominin 1)
- PRPF31 (pre-mRNA processing factor 31)
- PRPF8 (pre-mRNA processing factor 8)
- PRPH2 (peripherin 2)
- RAX2 (retina and anterior neural fold homeobox 2)
- RPGR (retinitis pigmentosa GTPase regulator)
- RS1 (retinoschisin 1)
- SAMD7 (sterile alpha motif domain containing 7)
- TBC1D32 (TBC1 domain family member 32)
- TIMP3 (TIMP metallopeptidase inhibitor 3)
- TLCD3B (TLC domain containing 3B)
- TTLL5 (tubulin tyrosine ligase like 5)
- UBAP1L (ubiquitin associated protein 1 like)

Exact source: HP:0030602
